Gene set: layer 2 of AOV cortex
Species: Mus musculus (genes given as human orthologs)
Database: Harmonizome dataset Allen Brain Atlas Adult Mouse Brain Tissue Gene Expression Profiles
Set type: tissue
Association: gene-tissue associations by differential expression of gene across tissues
Measurement: gene expression by in situ hybridization

High expression (451):
VSTM2B, SLITRK4, PDGFC, LIPT1, TMTC3, B3GAT1, NDST4, FOXRED2, CRTAC1, PDE6B, WNT7B, TENM4, ZFP90, OXTR, TRIM55, HES1, GRIA3, ARHGEF7, CDK18, C1QTNF4, BCL11A, TRIM42, PDE4A, ROBO2, XKR4,
FOSL2, NECTIN1, LRATD1, SLC60A1, GTPBP2, PCSK5, VAMP2, HOMER2, MMP7, ADAMTS18, ISM1, CDC42SE1, PTP4A1, CRISP1, VCL, ABCC12, TCHHL1, NEU2, ACP7, GMPR, ZFR, ME3, BRINP2, LDLRAD4, ZMYND11,
MAS1, RTN4, EIF4A1, KRT15, GASK1B, NMT2, CPNE8, PEX11G, KLHL14, PLIN1, LOC646862, PTN, SLA, NEGR1, TEX35, NAB1, OR1Q1, DCX, ABCA13, MAP3K10, FGF4, CACNA1D, CFAP90, GALNT4, NFIA,
CNGA1, NAV1, EMID1, INHBA, UBR3, ARK2C, RASA2, CNIH2, LMCD1, ASXL3, DPYS, INCA1, UBN1, TRIM40, GNG4, STMN1, YBX1, PBX3, FBLN2, HIVEP3, GCNT1, PRIM1, CAP1, BTRC, ST3GAL1,
BUB1B, CCDC122, IL18, FJX1, PTGES, PALM3, UBE2K, OCIAD2, XPC, FAM3C, STK40, VIPR2, OR10W1, BRK1, CASK, PLPPR5, CHST1, GRIK3, GPR142, FGF8, RIMS4, IPO13, BBS10, IL5, ZBTB40,
FAM163B, TOP2B, COX15, GPAT2, CXCR4, NPHP1, TRPM5, SLC9A9, CYCS, PKP4, STARD5, HTR2C, MN1, FBXO34, YWHAE, CRISP2, COL6A1, GSE1, TXNDC17, IMP4, PTP4A3, FILIP1L, RAPGEF6, LGR6, SPATA13,
TMEM40, SLC43A3, MS4A3, DGKZ, PCK1, LRRC63, SLC17A5, IL5RA, SP8, PLEKHA2, CCN3, SLC35F1, MED13L, BRME1, MAP6D1, PPP1R3C, MCM3AP, GADD45G, GP1BA, CCK, CYTIP, CRMP1, GALNTL6, GKN1, ADRA1A,
INTS10, SYT5, WASF1, SLC30A10, SNUPN, SLC25A21, SLC12A1, PRKCA, SNCA, KANK3, TBX2, CORT, IRF4, GNPDA2, DPY19L1, RCVRN, PPFIBP1, RWDD4, ZBED5, PPM1E, CLIC1, AFG2A, CIMAP2, GATC, ST8SIA5,
NTRK2, PRKCG, SORCS2, TFPI2, GPR65, DLGAP4, CCND2, MTMR6, LUC7L3, SENP1, SNTG2, DLGAP2, COQ10B, RASAL2, ZNF513, HNRNPR, PUM1, AZIN1, PCDHA9, CHUK, ACOT4, CDH10, FCHO1, PPP1R21, EOMES,
CACNG8, SOX4, FBXO4, IL1RN, NPFFR2, SH3TC1, UBA7, MMP21, CIMAP1C, TDP1, KCNB2, FBXL6, PTPRJ, PRSS23, ANGPTL4, TCEANC, PRICKLE2, DSCAML1, C1orf52, ADAM20, ACTL7A, RNASEL, GRIN1, GARIN5B, NHP2,
ZNF839, RAD17, ENDOU, UBE2W, GZMA, ARPC3, DCUN1D3, NCOR1, NMB, TEAD4, SEC24D, KCNIP3, EPN2, SERINC1, NDST3, IGSF21, MFSD2B, SRGAP3, CACNA2D1, POLD3, EXOC7, CCDC80, SPATA16, FAM91A1, PTPRG,
CCDC57, ALDH1B1, DPP4, MAP3K1, ADGRB1, RBM17, TEDC1, CAPG, GOLGA4, NR2C1, CNTROB, POLK, SCML4, HK3, PNRC1, CCL5, BTG2, GPR141, CAMK2D, MKRN2OS, CNR1, NASP, TMTC2, CCDC9B, TBX6,
CCDC154, LAS1L, METTL23, SALL1, CTDSPL, WDR47, OR10A2, PCP4, CEP89, GAREM1, CSGALNACT1, DLG3, C1orf162, FHL2, RARB, RMND5B, SHC4, CHD1L, TXN2, VWC2L, C11orf96, CINP, TRIM6, SPEG, CDH16,
TXNDC16, GABRR1, PID1, VIP, PIBF1, CCN1, DERL3, MAGI2, NDNF, XPNPEP1, PRR15L, ANKEF1, FIS1, ACBD4, HACE1, LIPH, YDJC, OSR2, NXPE4, ZNF407, IL36B, TMEM181, RFTN1, PRPSAP1, IL34,
SERPINA5, COQ8A, TSLIG3B, IL1R2, ARX, SLC26A3, KRTAP15-1, LRRTM4, GNAI1, CDK17, HS3ST2, PNPLA1, CHST6, AGBL3, MTFP1, CNPY1, SIM2, NEK8, GINS1, CYB561D1, SLC35F4, PRSS12, PPP1R26, CIC, PAN3,
FIGLA, C17orf58, SNX18, H1-0, HMGXB4, XPO5, RBM7, TMEM121, FAT3, NAPB, IRAG2, ARPC1A, FZD3, KNG1, PFKL, HSPA4, PTGR1, CCDC185, CELF2, MED9, ANKAR, GPRC5A, GPANK1, CIDEA, ZSCAN12,
SUPT6H, EFNA3, DACT1, SYN1, HOXA10, FOSB, C5orf46, OCEL1, THAP7, STRA13, GRIA2, WWC1, THOP1, ATP10B, TSC2, KIF26A, OR10S1, TPR, USP21, SRR, ZNF287, MED11, COL4A2, NFYA, SERPINI1,
INSYN1, MS4A13, ARSB, HNF1A, ADGRL1, CS, ARF3, AKAP1, H2AC25, PSMA8, CSTF2T, ADNP, SEMA4B, AIMP1, MGAT4C, DMXL2, AMBP, VWDE, FOS, SEMA3A, MATN2, ARHGDIA, BLOC1S3, USP12, SYT6,
CARNMT1

Low expression (556):
CUBN FBXW8 IL9R SLC35E4 IL1R1 DUSP13B IGFALS GGCT PCNX3 LGALS2 FBLN1 INO80D GGACT TKTL2 SCN9A SPINK8 UCP3 RGCC RECQL4 ZNF605 NHS ECI1 JUND STARD10 STYK1
TMEM258 ZFP37 PIWIL4 KCNMB2 CLDN14 PPOX FGFBP3 GNA13 DNASE1 TMPRSS11E ICE2 FRAT2 SHH METTL21C AS3MT CD55 OFD1 PARP4 NRN1L RDM1 MICB KIZ ALDOC ZNHIT6 IL17F
M6PR LMF1 ITPRID1 SYT8 MTBP CYP4A22 EIF2B3 CCBE1 STAP2 NCR1 IL6ST SLC1A6 LAT VDR SPATA4 TMEM208 OR51D1 TRAF2 GZMK OR1S1 MPHOSPH6 HOXC4 KBTBD2 NT5C2 FAM217A
FGF20 GSDMD SPN DYNLT5 PHAF1 FLNB GLB1L2 TNS2 LRFN5 SPTA1 TMEM126B ECI2 OR51S1 ATMIN GPR108 GCK VPS51 PRODH2 SNX27 AGMAT DOCK11 NAXE IFTAP F2R PRKAA1
S100A13 EMB FGGY FOXO4 CSTB IRX1 SMG6 DNAJC1 GNG13 CDK1 PPARG SPATC1 EPHB2 MRAP2 CFAP157 LMNTD2 ACE CD83 NAA50 CABLES1 LOC100130301 ATP1A4 TTC21A ARAP1 GPAM
LRRCC1 TCAIM SPAG6 UBE2L6 SMPDL3B STAT5A PLIN5 AMPD2 PEPD TEAD1 FNTB FOLR1 PGR OTX2 SLC16A6 OLIG3 IQCF5 TIMM17B FAM149A BTBD9 RCAN3 PRR32 IFT70B AGTR2 NUPR2
WNT9A A1BG PDCD2 TSC22D4 PYGB SNX6 PRSS56 HDHD3 COQ6 CCDC68 LGALS3 LOC100652824 GLB1 ARMH1 ZNF665 MRPL47 EGFL8 TRMT10B NIM1K HSPA4L C19orf18 CFAP100 LMTK3 LYSET SPAG4
BATF3 RPL27 HES7 SHBG MAD1L1 DBP CEP192 IFT122 FAM76B WWTR1 METTL4 HOXD4 DPPA5 GPR87 ZNF559-ZNF177 POGLUT1 WDR59 ANKRD65 TAS1R1 KCNJ16 NAT9 GHSR SNX31 REN SMO
SPG7 COL4A5 PALS1 LETMD1 KCNJ14 MAEA ALDH1A1 GPLD1 FSIP1 C4orf50 MAB21L1 MARCHF1 DSG3 SFXN4 ACADL MSGN1 RECQL5 SLC25A13 CYTL1 FAM120B IL33 EPHA2 CCDC82 APEH CFL2
ANKMY1 TAF13 ETFRF1 COL1A1 CPT1A ALOX12B SMAD2 RAD21 C2CD2 ATL3 SLC22A8 HDAC10 MPP4 TXLNG CEP162 ESPNL VARS2 CDKL4 NDST2 BLOC1S1 WHRN CD109 MTHFD1 TRAPPC4 C1orf50
DIO1 PLCB4 COPS9 ANKRD55 BBS2 KLHDC10 CHRNA1 OR9Q1 RNASEH1 ZHX3 C5AR1 RNF115 ANGPT4 CLCN5 XAF1 JAG1 ARHGEF40 CSGALNACT2 PFKFB1 CCDC13 GLDN NDUFB2 DGCR2 POLR1C LTBP3
ADAMTS3 GBP4 ITK RGN EML3 LIPT2 RRAGB ZKSCAN2 HPN NXN CYP26B1 ENPP5 MMGT1 DENND1B TRMT112 GCA ARHGAP17 IL7R PTPRCAP BPIFC ADCY7 STBD1 BANF2 OR5J2 CASKIN1
IRAG1 SPEM1 AGA HYCC2 TNFRSF1A NFIC KICS2 SHCBP1L TRIM71 ITGA9 UGT1A4 LOC100129361 TXNDC8 G6PC3 AEBP1 ZNF566 MYL2 JHY FAN1 IL12A TMEM154 B3GALNT2 PRSS58 ACADVL CFAP45
MTA3 MS4A5 SLC38A12 SLC19A3 BHLHA9 TTI2 HDDC3 FAM234A CTSC DCST1 RNF152 GRSF1 CMTM3 PSD4 R3HDML F13B TPCN1 DBX1 TRAM1L1 FZD9 TAX1BP3 ASB1 PRELP AGBL1 STK17B
MINPP1 SDSL HMX3 TMC6 SLC5A9 IDO1 KLHL42 ASTL GML E2F2 DDX51 LRRC39 H1-6 TYW5 NAF1 KRT27 GCKR RIMKLB SERPINI2 RORA NUAK2 SLITRK6 LAMTOR2 ATP4A PYGM
HDAC1 SIN3A IL2RA XTBD1 ADGRG4 EDEM3 PALS2 TXLNA APLN SLC29A4 LRG1 ADPRHL1 LOXL2 MMP8 CREBRF HCCS FAIM COP1 AGR3 SLC27A2 ELOVL2 ZNF606 BEND6 COG5 CCR2
CXCR6 RPL26 GREB1 MTSS1 STARD13 LRRC18 CHLSN HERC6 OR51E1 USPL1 UBFD1 PLAAT3 FAM8A1 GFRAL KHNYN LRPPRC IZUMO3 YARS1 SNRNP25 EPHA1 AIFM2 GJD4 PNKD VSIG8 NXT2
MB21D2 RSAD2 ZNF175 SEPTIN3 STAG2 PSMF1 LY6G5B ANGPTL6 TMEM43 PLG CA5A CWC22 ELOVL1 HOXC9 RAB4B ASGR2 SLC25A33 ODF1 PCP2 DNALI1 ELMOD3 ADPGK TULP1 PBLD COMMD8
ENTPD3 SSC4D LRRC69 BOD1L1 TMEM263 IL12RB1 GRK2 NOP53 HOXD8 KYAT3 CLCN6 RBMS3 ABRAXAS2 HSPD1 PARP10 CD207 KCNJ12 IL4R AKAP12 MRPS34 CFAP74 UBA2 BDH2 KLF7 FBXO10
SMIM12 TIMM8B FDXR B3GNT7 LHX1 ADCY10 CNNM2 EDNRA CASQ1 METTL15 ATPSCKMT CCDC54 RPS8 DVL1 TRIM38 STRC RNASE12 UBE2R2 PTRHD1 TXNIP CCDC89 ALDH2 MINAR2 GJB6 GEMIN7
OLR1 SLC39A8 PRICKLE3 ZFPM2 ABHD15 TAGLN2 PIGO OCM ANXA10 CCDC78 SLC9D1 GUCA2A PNPLA7 NLRC3 BLOC1S5 RGS17 MCC SLC7A13 CLASP2 KCNA2 SLC35G2 CAPRIN2 XPO4 HSPB7 SLAMF6
GRTP1 STIL KANK4 NEK4 MCAT FGF9 CEP72 DSN1 APCS FBN2 ETNPPL OR1N2 CCL4 DUSP12 PIGZ MAFK HELB CNOT2 MEP1B RNF213 ARID5B C15orf61 CFAP276 ABTB1 SLC24A1
OR6S1 GALE MASTL CHRNA9 NODAL PDILT
